Organism: Homo sapiens
Source: Harmonizome dataset GO Biological Process Annotations 2023
Set type: biological process
Association: gene-biological process associations from curated gene annotations
Measurement: association by literature curation

Genes (31):
NOL3, ABI3, DHX36, ABI2, GPRASP3, TANC2, EFNA1, ARHGAP44, SHANK3, CAPRIN2, SIPA1L1, CAMK2B, RELN, LRP8, EPHA4, CFL1, LZTS3, CUX2, LRRK2, PDLIM5, CDK5, CAPRIN1, CDK5R1, PTEN, SRCIN1,
KIF1A, PPFIA2, ZDHHC15, NLGN1, NGEF, DBN1

Gene list: regulation of dendritic spine morphogenesis
Any process that modulates the rate, frequency, or extent of dendritic spine morphogenesis, the process in which the anatomical structures of a dendritic spine are generated and organized. A dendritic spine is a protrusion from a dendrite and a specialized subcellular compartment involved in synaptic transmission. (Gene Ontology, GO_0061001)
Link: http://amigo.geneontology.org/amigo/term/GO_0061001
